Vaccinia virus Ankara 19.0k hypothetical protein
Homo sapiens, Enrichr library Virus-Host PPI P-HIPSTer 2020

Set type: human proteins that interact, or are predicted to interact, with a virus or viral protein
Resource: http://phipster.org/

Genes (19):
STAT3, VCP, TARS1, PFAS, BAG3, UBC, IRF3, LILRB1, VCAM1, STAT1, ELAVL1, SRC, ABL1, PCBP1, HNRNPK, GRB2, ATM, BRCA1, SUMO2
